Organism: Homo sapiens
Source: ChEA3, literature ChIP-seq library
Content: genes bound by the factor in one published ChIP-seq study

Putative targets (96):
AARS2, ABLIM1, ACLY, ACTR10, ADAM23, ADGRL1, AGER, AGPAT1, AGPAT3, AIMP2, ALG2, ALOX12, AS3MT, AUH, BHLHE40, BTBD19, CKS1B, CLIP2, CMTM3, CNKSR3, CUTA, DCUN1D1, DEPDC5, DMPK, DPF3,
DYNLT4, EP300, EPB41L3, EPHA7, F8, FAM78B, FLAD1, FNDC3A, FRMD6, FSD1L, FUNDC2, GART, GUK1, H3C7, ICOSLG, IGF2, IGF2-AS, IL3RA, IMP4, IRF2BP1, KDM2B, KLC4, LARP7, LONP2, LUC7L2,
MAP3K2, MARCKS, MORF4L2, MRPL2, MYPOP, NFX1, NME1, NPM3, NUP153, OGA, PATZ1, PCNX2, PHF1, PLK3, PMS2, PTOV1, PUF60, RN7SK, RNASEK, RNF146, RNF5, RPL7L1, SEC61B, SHC1, SIL1,
SIX5, SLC39A10, SON, SRF, STK17B, TDRD1, TEAD3, TMEM144, TMEM185B, TMEM64, TOB1, TSN, TTLL4, TULP1, TWF1, VMA22, VPS13A, VWA2, VWA3B, ZEB2, ZSCAN2

Experiment (factor, PMID, method, cell type, species): DMRT1 21621532 CHIPCHIP FETAL OVARY
